PAX1 (Homo sapiens): relations recorded in curated interaction databases

PAX1 interacts with HNF4A (BIND) [PMID 14988562]; KIF23 (BioGRID) [PMID 31586073]; MEOX1 (IntAct/BioGRID/HPRD) [PMID 11423130]; MEOX2 (BioGRID/HPRD) [PMID 11423130].